GO term: lytic vacuole
Species: Mus musculus
Database: Gene Ontology annotations
Description: A vacuole that is maintained at an acidic pH and which contains degradative enzymes, including a wide variety of acid hydrolases.
Identifier: GO:0000323
Parent terms: is a vacuole
Child terms with annotated genes: lysosome (641); lytic vacuole membrane (354)
Aspect: cellular component
Further genes annotated only to more specific terms: 640
Evidence codes: IBA biological aspect of ancestor; ISO sequence orthology

Genes annotated directly (2):
- Uvrag (UV radiation resistance associated gene): is active in, IBA
- Slc35d3 (solute carrier family 35, member D3): is active in, ISO PMID:22611153
